Compound: PD232366
Species: Homo sapiens
Database: Probes & Drugs

Targets (4):
- CYP2C19 (cytochrome P450 family 2 subfamily C member 19): biochemical pActivity 4.9
- CYP2C9 (cytochrome P450 family 2 subfamily C member 9): biochemical pActivity 4.75
- CYP3A4 (cytochrome P450 family 3 subfamily A member 4): biochemical pActivity 4.8
- LMNA (lamin A/C): biochemical pActivity 5.5
